Relations of Homo sapiens KCNQ5 in MSigDB transcription factor motif sets, through Pathway Commons

KCNQ5 has its expression controlled by CEBPG; E4F1; EGR1; EGR2; EGR3; EGR4; ETS2; FOXA1; FOXD1; FOXD3; FOXF2; FOXJ1; FOXL1; FOXO4; FOXQ1; HOXA9; MAX; MEF2A; MEIS1; MYC; MYOD1; NKX2-1; OR5I1; PAX2; PAX4.
KCNQ5 has its expression controlled by POU2F1; REPIN1; SMAD1; SP1; SPI1; TCF12; TFAP4.